Organism: Homo sapiens
Source: Harmonizome dataset CTD Gene-Chemical Interactions
Set type: chemical
Association: gene-chemical associations by manual literature curation
Measurement: association by literature curation

Genes (70):
ACACA, ADIPOQ, AGT, AKT1, ALB, APP, ARG1, ATM, BAX, BCL2L1, CAMP, CASP3, CAT, CCNB1, CD36, CDK1, CDKN1A, CHEK2, CPT1A, CPT1B, CREB1, CYBA, DGAT2, EIF2S1, FAS,
FASN, FOXO1, GCLC, GDF2, GSK3B, GSTK1, H2AX, HMOX1, IL10, IL1B, IL6, MAP1LC3B, MTOR, NFE2L2, NFKB1, NOS2, NOS3, PARP1, PLAT, PPARA, PPARGC1A, PPP1R12A, PRKAA1, PRKAA2, PTGS2,
RELA, RHOA, RPS6, RPS6KB1, RPTOR, SIRT1, SKP2, SMAD1, SMAD5, SMAD9, SOCS3, SOD2, SOX17, SREBF1, STK11, TLR4, TNF, TNFRSF1A, TNFSF11, TP53

Set: (6-(4-(2-piperidin-1-ylethoxy)phenyl))-3-pyridin-4-ylpyrazolo(1,5-a)pyrimidine
A pyrazolopyrimidine that is pyrazolo[1,5-a]pyrimidine which is substituted at positions 3 and 6 by pyridin-4-yl and p-[2-(piperidin-1-yl)ethoxy]phenyl groups, respectively. It is a potent, selective, reversible, and ATP-competitive inhibitor of AMPK (AMP-activated protein kinase, EC 2.7.11.31) and a selective inhibitor of bone morphogenetic protein (BMP) signaling. (Chemical Entities of Biological Interest Ontology, CHEBI_78510)
Link: http://ctdbase.org/detail.go?type=chem&acc=C516138
